Organism: Mus musculus
Source: Alliance of Genome Resources disease annotations
Evidence codes: IEA electronic annotation

Associated genes (3):
- Tbc1d4 (TBC1 domain family, member 4): implicated via orthology, IEA based on TBC1D4 (Hsa)
- Fgfr3 (fibroblast growth factor receptor 3): implicated via orthology, IEA based on FGFR3 (Hsa)
- Slc2a3 (solute carrier family 2 (facilitated glucose transporter), member 3): marker via orthology, IEA based on SLC2A3 (Hsa)

Further genes annotated to more specific terms (1):
- Fgfr2 (fibroblast growth factor receptor 2)

Disease: acanthosis nigricans
A pigmentation disease characterized by velvety, darkening of the skin usually in intertriginous areas.
Identifier: DOID:3138
Synonyms: Acanthosis Nigrican; keratosis nigricans
Parent terms: is a pigmentation disease; is a Melanosis
Child terms with annotated genes: Beare-Stevenson cutis gyrata syndrome (1); Crouzon syndrome-acanthosis nigricans syndrome (1)
